# abnormal development of hypochord

Organism: Xenopus laevis
Source: Xenbase phenotype annotations

An abnormal development of the hypochord.

Genes whose perturbation gives this phenotype (2):
- rbpj.S (recombination signal binding protein for immunoglobulin kappa J region S homeolog): mRNA injection PMID:21276789
- rbpj.L (recombination signal binding protein for immunoglobulin kappa J region L homeolog): mRNA injection PMID:21276789

Identifier: XPO:0132730
